CARF (calcium responsive transcription factor)
Homo sapiens, ChEA3 tissue library, cervix

Content: genes co-expressed with the factor in samples of this tissue

Co-expressed genes (300):
ANGEL2 RNF115 DPY19L3 METTL8 RPAIN N4BP2L2 SHPRH ZMYM6 S100PBP CLK4 VPS8 GK5 PHF20L1 INPP5B PHC3 TYW5 NPHP3 ZNG1A CRBN SLC24A1 SLC35F5 FAM227A ATP6V0A2 ZNF714 NABP1
CASP8 ZBTB37 AGO3 LUC7L PAPOLG EXPH5 RMDN1 CCNT2 IVNS1ABP WHAMMP2 ODF2L PTGR2 ZNG1F ZNF252P BBIP1 SCAI WSB1 ZBTB25 TOGARAM1 ZFX RGPD5 PCDHA10 ZNF33A TBC1D32 TAPT1
RBM39 XRN1 ZNF181 REV3L EFCAB13 PCDHA4 MON2 KANSL1L THNSL2 AP4S1 GTF2H2 POGLUT1 PYGO1 CCDC82 ZNF37BP PMS1 UTRN MAP3K15 NAA16 ZNF587 CCDC30 HINFP SREK1 ZRANB3 CCDC144BP
ALG11 ZNF621 ASPA DZIP3 MBD5 PPM1K CHD9 ATM FRA10AC1 BMPR1A ANKRD36BP2 CHD1 ZNF226 CCT6A2P ZNF558 SMCHD1 RGPD6 CEP78 AC092881.1 MPHOSPH9 SFXN2 RSRP1 TMEM192 GVQW1 ZNF674
TCTN1 ZNF234 CEP43 UGGT2 ZDHHC17 DNAJC10 OR7E162P GDAP2 FAM76B KCTD9P1 OMG ZYG11A PPIP5K2 TRIM13 ZMYM2 MAPK8 XKR9 SEPSECS SRSF10 ATR GCC2 SLC25A36 POTEI C17orf75 ZNF791
MLH3 TAS2R31 SLC25A16 RP11-30L15.4 PEX26 TTC14 HLCS TSEN2 TENT2 PCNX1 TMEM170A DDX52 ZNF780A RP11-176H8.1 WASHC4 IQCB1 ACSM2B RP11-114M5.1 PIK3C3 CFLAR ETNK1 DDX5 UEVLD RP11-578F21.1 RPGRIP1L
DMAC2L ORC6 ZNF280D VPS13C ECHDC2 RP11-470B22.1 ZNF451 TRAPPC2 FZD4 ZSWIM7 PALM2AKAP2 SENP5 SENP6 CNKSR3 CEP295 NHLRC3 HERC2P9 AKAP5 HSPA8P19 MDM4 RUFY2 QRSL1P3 MBTD1 ARID2 NUP42
HPS4 SLC2A5 ZNF84 ORMDL1 USP34 DCP2 RSRC2 NHLRC2 C2CD5 CEP95 UBR1 A1BG RP11-475E11.2 CCDC93 ZDBF2 NPAP1 RPP14 YAF2 USP33 RABGAP1L PTCD2 CEPT1 IFT80 N4BP2 ZC3H8
RP11-107K17.2 TIA1 RALGAPA1P1 RIF1 GEN1 KNTC1 DOP1A AC064850.4 RC3H1 THOC1 SAR1B SSBP2 SF3B1 ZNF81 GPR137C CLCC1 PHOSPHO2 DMTF1 CCDC90B CYB5R4 SLC38A2 CFAP69 NEMF MAP3K2 RP11-288H12.3
LONRF1 PAAF1 BDH1 PLEKHA5 ATXN1 CCDC150 ZSCAN30 RP11-437B10.1 RNPC3 ALG10B RP11-289A15.1 XAF1 GUSBP3 VPS13B ZNF639 CCDC14 ANKRD10 SYNRG CLN5 RP1-315G1.1 GALR1 TSPAN31 PDE6A ICE2 MTBP
HIVEP1 ALG13 ITGB8 POC1B CTD-2554C21.2 BIRC6 SENP7 TRNT1 RP11-603K19.1 TAS2R14 MACF1 HIF1AN ABHD1 ANKRD36B ZNF554 THADA RP11-75A9.3 RP11-124L9.1 EFHC1 DNAJC16 CYSLTR1 NAPG ATG12 RBM25 DMXL2
TTL WDR11 RP11-1070B7.3 SNX13 MAK RP11-556O9.4 EIF5P2 ABCC9 LRCH3 MTMR9 HELB CREBZF SLC6A20 NCBP3 RP5-966M1.4 RP11-290L1.4 ZNF431 BTAF1 CTC-463N11.1 PJVK TAS2R19 ZNF365 KPNA5 ZNF623 TAS2R4
